Organism: Mus musculus
Source: Mouse Genome Informatics, Mammalian Phenotype annotations of single-gene genotypes

Genes whose perturbation gives this phenotype (8):
- Slc12a2 (solute carrier family 12, member 2): Slc12a2<tm1Ges>/Slc12a2<tm1Ges> PMID:10480906; Slc12a2<tm2Bhk>/Slc12a2<tm2Bhk> PMID:11377879
- Atp2b2 (ATPase, Ca++ transporting, plasma membrane 2): Atp2b2<tm1Ges>/Atp2b2<tm1Ges> PMID:9668038
- Ildr1 (immunoglobulin-like domain containing receptor 1): Ildr1<tm1.1Lwa>/Ildr1<tm1.1Lwa> PMID:25819842
- Fgfr3 (fibroblast growth factor receptor 3): Fgfr3<tm1Dor>/Fgfr3<tm1Dor> PMID:8630492; Fgfr3<tm1Dor>/Fgfr3<tm1Dor> PMID:17117437
- Tub (TUB bipartite transcription factor): Tub<tub>/Tub<tub> PMID:7612867
- m12Anu: m12Anu/m12Anu PMID:24086324
- Pou4f3 (POU domain, class 4, transcription factor 3): Pou4f3<tm1Rsd>/Pou4f3<tm1Rsd> PMID:23150788
- Pcdh15 (protocadherin 15): Pcdh15<av>/Pcdh15<av> PMID:5093631

Phenotype: absent tunnel of Corti
complete absence of the triangular, fluid-filled space normally found between the inner and outer rows of supporting pillar cells in the organ of Corti
Identifier: MP:0003151
Parent terms: is a abnormal tunnel of Corti morphology
